CACNG5
Homo sapiens, Enrichr library BioPlex 2017

Set type: proteins that physically interact with the named protein or belong to its complex
Resource: http://bioplex.hms.harvard.edu/

Genes (39):
ZNF445, ZNF142, RABEPK, EPB41L3, STN1, TTLL5, GRN, PLD2, THAP12, CSNK1G3, LGALS3, CTC1, LOC100507290, SPAG9, ABT1, SGPL1, PIK3CB, MCM10, CISD3, MBLAC2, ZNF267, POLRMT, RNF166, SCAI, MIS18BP1,
ZC3H3, ZNF324, TSR3, CSNK1D, OBSL1, ZNF316, TRRAP, CSNK1E, PLD1, ZNF775, ZNF574, HELZ2, ZNF770, ARHGEF39
